Organism: Mus musculus
Source: Gene Ontology annotations
Aspect: biological process
Evidence codes: IMP mutant phenotype

Genes annotated directly (2):
- Cd19 (CD19 antigen): involved in, IMP PMID:7543183
- Malt1 (MALT1 paracaspase): acts upstream of or within, IMP PMID:14614861

Further genes annotated to more specific terms (5):
- Slamf8 (SLAM family member 8)
- Nfatc1 (nuclear factor of activated T cells, cytoplasmic, calcineurin dependent 1)
- Dpp4 (dipeptidylpeptidase 4)
- Plcl2 (phospholipase C-like 2)
- Cmtm7 (CKLF-like MARVEL transmembrane domain containing 7)

GO term: B-1 B cell differentiation
The process in which a hemopoietic stem cell acquires the specialized features of a B-1 B cell. B-1 B cells are a distinct subset of B cells characterized as being CD5 positive, found predominantly in the peritoneum, pleural cavities, and spleen, and enriched for self-reactivity.
Identifier: GO:0001923
Synonyms: B-1 B lymphocyte differentiation; B-1 B-cell differentiation; B-1 B-lymphocyte differentiation
Parent terms: is a mature B cell differentiation
Child terms with annotated genes: B-1 B cell lineage commitment (1); B-1a B cell differentiation (4)
